Transcription factor: FEZF2 (FEZ family zinc finger 2)
Species: Homo sapiens
Database: ChEA3 tissue library, heart
Content: genes co-expressed with the factor in samples of this tissue

Co-expressed genes (300):
FOXB2, AC005682.6, PAMR1, RP11-420B22.2, CTAGE6, CTC-327F10.1, TOPORSLP, RP11-384A12.1, ANXA10, BACH1, AK5, TMPRSS11CP, PLIN2, AKR1E2, CCL20, RP11-439M15.1, PAPPA, RP11-582E3.4, STC1, HTR1F, SNTB1, TRPC4, C2CD2, CFAP299, SOCS5,
CDKL4, RP11-603K19.1, UBE2CP3, PRKG2, ARRDC3, SLC4A7, THBS2, HPS3, RP3-341D10.1, GREM1, RP11-301G23.1, AMFR, RP11-12A20.13, KCND2, RP11-613M10.8, IFNE, AC006509.7, RPS20P15, XXBAC-BPG246D15.9, CXCL8, RP11-474D14.2, CHCHD4P5, RFX8, RP13-39P12.2, DNAH10,
MOXD1, IL33, HTR7, AC018712.2, AC004945.1, RP11-1070B7.3, CCDC110, AC006195.2, ITGB8, RPS5P2, ZNF8-ERVK3-1, LAMC1, HILPDA, FBN1, ADM, HERC2P11, CTD-2547E10.3, WDR36, RP11-331F4.4, TMPRSS11GP, ANKRD30BL, ATP13A3, AC007279.2, RP11-430C7.2, CTRB2,
RP11-613M10.9, AL513412.1, RP11-467J12.2, SLC35F5, ADAMTS6, RAB8B, LOXL3, NRIP3, SLC2A13, ANKRD30B, FER1L4, SLC7A5P1, SLC1A1, GBE1, CCND1, GPR150, ENDOD1, STUM, MSH4, RELL1, SEC23A, LOXL4, TMED7, ENPP7P6, ITGA8,
RP11-574F21.3, PHB1P21, TFPI, CPED1, AC011330.5, DSEL, TMTC3, RP11-541M12.3, UGCG, SP8, RP11-532F6.2, EDEM3, QRFP, HERC2P7, ZFHX3, AC124312.1, RP11-17E4.1, IL12B, IGFBP6, SLC5A3, NALCN, PLAT, ATP6V1A, FOXL1, HGF,
ZNF444P1, SNX25, LONRF2P1, HTR2B, STAMBPL1, ATL3, SMIM3, INSYN2B, CRHBP, U51561.1, TMX2P1, POU3F2, WDFY1, CA12, ATP6V0E1P1, PMS2P6, FRRS1, AP004290.1, ATP8B2, CACNA2D1, ERLN, RP11-809N8.6, ALCAM, RAPGEF5, COL5A2,
ASCC3, NOVA2, CTC-340A15.1, SKOR2, PDE7B, PLA2G4A, GALNT5, LRP11, VGLL3, SNX18, DYNC2H1, RASA2, P4HA1, NUP210L, SPAG4, MYO1B, GOLGA3, AC003989.4, RP11-259G18.2, PANX1, PLPPR4, NT5E, BMAL2, SLC16A4, PLOD2,
SEZ6, SRGN, ANTXR2, CIMAP1A, RFLNA, CARNMT1, PTGES, DOCK10, POMK, RCAN1, RND3, RP1-229K20.5, MDM2, SLC15A4, SHC3, CYP51A1, RRM2B, SLC22A13, DCBLD2, RP11-632K20.7, MMP7, SAMD11P1, NDUFAF4P1, TMPRSS11D, ZNF805,
TAS1R3, H2AC20, TMED2, FAM171B, RPL12P10, MAN1A1, C10orf53, RPL3P6, ONECUT2, STK17B, HS3ST4, SLC16A8, ENPP1, MTCL3, SLC30A7, RP11-723O4.6, RP11-390P2.2, ACER2, RP11-81B10.2, RP5-849H19.2, SLC9A7, PRR25, CLPB, ENPP7P12, FLNA,
HERC4, RETREG3, NBAS, EIF1AD, SURF4, PRUNE2, RP11-299J3.6, DIPK2A, RP11-494K3.2, TRIO, UBA6, SPRED1, CEPT1, SLC26A1, ERO1A, CCR7, SLC4A10, NOCT, DNM1P47, RP11-71C5.2, SLC7A5P2, ITPR1, NOTCH3, GJD3, CDC50A,
LMAN1, TMPRSS11A, CTB-159G17.4, AL109923.1, TWSG1, RPL7P30, PPP1R1AP1, SOST, POU3F3, ISM2, AC010878.3, ADAMTS18, MCFD2, HOXC12, RP11-12A20.4, SNX29P1, ALDH18A1, NTN4, SCG2, ACTG1P14, RIMS1, THBS1, STXBP5, CH17-39B16.2, LOXL2,
CTD-2540L5.9, BANF1P1, RARS1, ABCA13, FAM162B, TMX1, DCUN1D3, LIN7C, PTP4A1P3, GPR180, OTUD4P1, ESYT2, STEAP2, HCG4, STAT2, NBEAL1, TGFBR1, FAM114A1, DYNC1H1, MARCKSL1P1, RP11-463D19.2, TRIM35, POTEH, H4C2, AHRR
